# Desloratadine

Organism: Homo sapiens
Source: DSigDB
Evidence: approved drug, PubChem bioassay activity

Targets (25):
- ADRA2B (adrenoceptor alpha 2B): IC50 2.146 uM
- AR (androgen receptor): AR Potency (uM) 28.7255 uM
- CHRM1 (cholinergic receptor muscarinic 1): IC50 0.267 uM
- CHRM2 (cholinergic receptor muscarinic 2): IC50 0.107 uM
- CHRM3 (cholinergic receptor muscarinic 3): IC50 0.446 uM
- CHRM4 (cholinergic receptor muscarinic 4): IC50 0.339 uM
- CHRM5 (cholinergic receptor muscarinic 5): IC50 0.292 uM
- DRD2 (dopamine receptor D2)
- DRD3 (dopamine receptor D3): IC50 1.906 uM
- HRH1 (histamine receptor H1): Ki 0.00097 uM; IC50 0.00998 uM
- HRH2 (histamine receptor H2): IC50 1.099 uM
- HTR2A (5-hydroxytryptamine receptor 2A): IC50 0.033 uM
- HTR2B (5-hydroxytryptamine receptor 2B): IC50 0.043 uM
- HTR2C (5-hydroxytryptamine receptor 2C): IC50 0.03 uM
- HTR6 (5-hydroxytryptamine receptor 6): IC50 2.171 uM
- MAP4K2 (mitogen-activated protein kinase kinase kinase kinase 2)
- MDM2 (MDM2 proto-oncogene)
- MDM4 (MDM4 regulator of p53)
- NR1H4 (nuclear receptor subfamily 1 group H member 4): Potency 29.847 uM
- PPARD (peroxisome proliferator activated receptor delta): Potency 29.847 uM
- RGS4 (regulator of G protein signaling 4)
- SLC6A2 (solute carrier family 6 member 2): IC50 1.116 uM
- SLC6A3 (solute carrier family 6 member 3): IC50 3.879 uM
- SLC6A4 (solute carrier family 6 member 4): IC50 0.23 uM
- TDP1 (tyrosyl-DNA phosphodiesterase 1): Potency 6.5131 uM; Potency 7.3078 uM; Potency 16.7889 uM; Potency 18.8375 uM
